Organism: Drosophila melanogaster
Source: Alliance of Genome Resources curated wild-type expression

Genes expressed here (1):
- VGlut (Vesicular glutamate transporter): (adult stage, in situ reporter) PMID:29502953

Structure: bitter gustatory local interneuron
Local interneuron of the subesophageal zone involved in the aversion to bitter compounds. There is one of these cells per hemisphere, which arborizes in the ipsilateral and contralateral subesophageal zone.
Identifier: FBbt:00048033
Synonyms: bGLN
Parent terms: is a subesophageal zone neuron; is a gustatory system neuron; is a local neuron; is a adult subesophageal zone intrinsic neuron
